Organism: Homo sapiens
Source: Enrichr library BioPlex 2017
Set type: proteins that physically interact with the named protein or belong to its complex
Resource: http://bioplex.hms.harvard.edu/

Genes (12):
CLK2, CNBP, DGCR8, IPO8, KCTD17, KCTD2, LOC100287399, NME8, PPP2R2C, RBM15B, SET, ZNF672

Gene list: REPIN1
